adherens junction assembly
Homo sapiens, miEAA, miRPathDB GO Biological process mature

microRNAs (34):
hsa-miR-6836-5p hsa-miR-34b-5p hsa-miR-31-5p hsa-miR-34a-3p hsa-miR-205-5p hsa-miR-451a hsa-miR-153-3p hsa-miR-574-3p hsa-miR-133b hsa-miR-200c-3p hsa-miR-1-3p hsa-miR-16-5p hsa-miR-206 hsa-miR-152-3p hsa-miR-9-5p hsa-miR-200a-3p hsa-miR-296-5p hsa-miR-29a-3p hsa-miR-29c-3p hsa-miR-27a-5p hsa-miR-126-3p hsa-miR-200b-3p hsa-miR-18a-5p hsa-miR-6132 hsa-miR-21-5p
hsa-miR-125a-5p hsa-miR-429 hsa-miR-135a-5p hsa-miR-638 hsa-miR-203a-3p hsa-miR-148a-3p hsa-miR-146a-5p hsa-miR-92a-3p hsa-miR-185-5p
